# GO0051974 negative regulation of telomerase activity

Organism: Homo sapiens
Source: miEAA, miRWalk GO mature

microRNAs (17):
hsa-let-7e-5p, hsa-miR-1-3p, hsa-miR-130a-3p, hsa-miR-130b-3p, hsa-miR-138-5p, hsa-miR-17-5p, hsa-miR-18a-3p, hsa-miR-192-5p, hsa-miR-20b-5p, hsa-miR-215-5p, hsa-miR-27b-3p, hsa-miR-331-3p, hsa-miR-335-5p, hsa-miR-346, hsa-miR-378a-3p, hsa-miR-423-3p, hsa-miR-92a-3p
